# xenobiotic metabolic process (GO:0006805)

Organism: Rattus norvegicus
Source: miEAA, GO Annotations indirect mature

microRNAs (4):
rno-miR-212-3p, rno-miR-132-3p, rno-miR-126a-3p, rno-miR-126a-5p
